Organism: Canis lupus familiaris
Source: Gene Ontology annotations
Aspect: biological process
Evidence codes: IEA electronic annotation; ISS sequence or structural similarity

Genes annotated directly (3):
- SPAST (spastin): involved in, IEA
- ANXA11 (annexin A11): involved in, IEA
- MYH9 (myosin heavy chain 9): involved in, IEA; ISS

Further genes annotated to more specific terms (32):
- SNX18 (sorting nexin 18)
- SPIRE1 (spire type actin nucleation factor 1)
- CNTROB (centrobin, centriole duplication and spindle assembly protein)
- MITD1 (microtubule interacting and trafficking domain containing 1)
- IQGAP2 (IQ motif containing GTPase activating protein 2)
- ALKBH4 (alkB homolog 4, lysine demethylase)
- LUZP1 (leucine zipper protein 1)
- SNX33 (sorting nexin 33)
- SPIRE2 (spire type actin nucleation factor 2)
- IQGAP3 (IQ motif containing GTPase activating protein 3)
- MTMR3 (myotubularin related protein 3)
- CHMP1A (charged multivesicular body protein 1A)
- CHMP2A (charged multivesicular body protein 2A)
- CHMP7 (charged multivesicular body protein 7)
- PLK1 (polo like kinase 1)
- RACGAP1 (Rac GTPase activating protein 1)
- CHMP2B (charged multivesicular body protein 2B)
- CEP55 (centrosomal protein 55)
- MTMR4 (myotubularin related protein 4)
- CHMP4C (charged multivesicular body protein 4C)
- IST1 (IST1 factor associated with ESCRT-III)
- KIF20A (kinesin family member 20A)
- SNX9 (sorting nexin 9)
- RTKN (rhotekin)
- PLEC (plectin)
- RHOA (ras homolog family member A)
- KLHDC8B (kelch domain containing 8B)
- CHMP3 (charged multivesicular body protein 3)
- ANLN (anillin, actin binding protein)
- VPS4A (vacuolar protein sorting 4 homolog A)
- IQGAP1 (IQ motif containing GTPase activating protein 1)
- CHMP4A (charged multivesicular body protein 4A)

GO term: cytokinetic process
A cellular process that is involved in cytokinesis (the division of the cytoplasm of a cell and its separation into two daughter cells).
Identifier: GO:0032506
Parent terms: is a cell cycle process; part of cytokinesis
Child terms with annotated genes: assembly of actomyosin apparatus involved in cytokinesis (7); cleavage furrow formation (7); cleavage furrow ingression (1); contractile ring contraction (1); mitotic cytokinetic process (21)
